Disease: X-linked cardiac valvular dysplasia
Species: Homo sapiens
Database: Rat Genome Database disease ontology annotations
Description: A heart valve disease characterized by multivalvular dysplasia and regurgitation with more severe phenotypes in hemizygous males compared to heterozygous females that has material basis in mutation in the FLNA gene on chromosome Xq28.
Identifier: DOID:0111765
Synonyms: congenital valvular heart disease; CVD1; CVDPX; Dystrophie valvulaire associee a FLNA; EDS 5; EDS5
Parent terms: is a X-linked monogenic disease; is a Ehlers-Danlos syndrome; is a congenital heart disease; is a Myxoma; is a mitral valve prolapse
Evidence codes: EXP inferred from experiment; IAGP association of genotype and phenotype

Genes annotated directly (1):
- FLNA (filamin A): EXP from CTD; IAGP from ClinVar; IAGP from OMIM; 9 more
